Organism: Homo sapiens
Source: Harmonizome dataset Reactome Pathways 2024
Set type: pathway
Association: protein-pathway associations from curated pathways
Measurement: association by literature curation

Genes (18):
AKT1 NRF1 DEFA5 HSPA1B DNAJA1 LONP1 HSPE1 ATF5 HSF1 ESR1 SOD2 HSPA1A HSPD1 CAT HTRA2 HSPA9 SIRT3 FOXO3

Gene list: Mitochondrial unfolded protein response (UPRmt)
Link: https://reactome.org/PathwayBrowser/#/R-HSA-9841251
